phenanthrene-9,10-epoxide hydrolase activity
Macaca mulatta, Gene Ontology annotations

Catalysis of the reaction: phenanthrene-9,10-oxide + H2O = trans-9,10-dihydrodiolphenanthrene.

Identifier: GO:0019119
Parent terms: is a phenanthrene-epoxide hydrolase activity
Aspect: molecular function
Evidence codes: IEA electronic annotation

Genes annotated directly (1):
- AKR7A2 (aldo-keto reductase family 7 member A2): enables, IEA
